# PMC10200789-41392 2023 1466 MOESM5 ESM.xlsx-TFs Target genes-Top 100 targetGene BACH2 BACH2

Organism: Homo sapiens
Source: Enrichr library Rummagene transcription factors
Set type: gene sets mined from supplementary tables of open-access papers
Resource: https://rummagene.com/

Genes (105):
FNDC3B, TTC1, H3C15, RFPL4AL1, H4C4, H2BC21, H3C14, NUDT8, CDC42SE1, CORO2B, TRPV3, KLHL6, UBC, H4C1, RAPGEF1, SLC35E2A, H2BC5, RFPL1, CYP39A1, UFC1, PPOX, RUBCNL, RASSF6, SQSTM1, RAB35,
HMCES, CDKN1A, H4C12, H2AC4, LBR, GABARAPL3, TLR6, RFPL4A, H4C14, PTOV1, ARRDC3, MLLT11, H4C16, B4GALT3, TRIB3, B4GALT5, DIPK1A, PHF19, BLOC1S6, DNAJC2, H4C3, H4C6, H2BC8, H4C5, H1-3,
LIME1, ST6GAL1, ZBP1, H2AC12, SLC35E2B, ST14, H4C15, ACY3, RBM20, DGKD, GADD45A, CD69, TBX10, TENT4A, RFPL3, USP21, H4C13, H4C8, SLC7A7, H3C13, H2BC7, SLC25A19, MIDEAS, TUBA4A, RFPL2,
PPP1R15A, KIF2C, H2BC11, PLCXD2, H2AC8, H1-2, GRHPR, H4C2, GABARAPL1, H4C9, H2BC26, H2BC6, H2AC25, H2BC13, MAN1A1, NUP210, TMCC2, GABPB2, COPS7A, H2BC4, MRPL52, ST6GALNAC4, H4C11, ZC3HAV1, ABCC1,
PPP1R16B, PTP4A2, H2BC10, NINJ1, AFF1

Study: PMC10200789
